# GO0070555 response to interleukin 1

Organism: Homo sapiens
Source: miEAA, miRWalk GO mature

microRNAs (54):
- hsa-miR-324-5p
- hsa-miR-17-5p
- hsa-miR-221-3p
- hsa-miR-132-3p
- hsa-miR-200b-3p
- hsa-miR-330-5p
- hsa-miR-29b-3p
- hsa-miR-10a-5p
- hsa-miR-205-5p
- hsa-miR-24-2-5p
- hsa-miR-320a-3p
- hsa-miR-140-5p
- hsa-miR-744-5p
- hsa-miR-96-5p
- hsa-miR-197-3p
- hsa-miR-1256
- hsa-miR-215-5p
- hsa-miR-1226-3p
- hsa-miR-192-5p
- hsa-miR-328-3p
- hsa-miR-30e-5p
- hsa-miR-98-5p
- hsa-miR-222-3p
- hsa-miR-146a-5p
- hsa-miR-31-5p
- hsa-miR-146b-5p
- hsa-miR-33a-5p
- hsa-miR-17-3p
- hsa-miR-155-5p
- hsa-miR-1-3p
- hsa-miR-375-3p
- hsa-miR-373-3p
- hsa-miR-30c-5p
- hsa-miR-208a-3p
- hsa-miR-505-3p
- hsa-miR-22-3p
- hsa-miR-153-3p
- hsa-miR-155-3p
- hsa-miR-365a-3p
- hsa-miR-93-3p
- hsa-miR-335-5p
- hsa-miR-125b-5p
- hsa-miR-203a-3p
- hsa-miR-92a-3p
- hsa-miR-9-5p
- hsa-miR-7-5p
- hsa-miR-26b-5p
- hsa-miR-193b-3p
- hsa-miR-423-3p
- hsa-miR-30a-5p
- hsa-miR-23b-3p
- hsa-miR-196a-5p
- hsa-miR-16-5p
- hsa-miR-124-3p
